Relations of Homo sapiens IER5L in curated interaction databases, through Pathway Commons

IER5L interacts with ATF2 (BIND) [PMID 15546613]; DDX39A (BioGRID) [PMID 32393512]; E2F1 (BIND) [PMID 11799067]; E2F4 (BIND) [PMID 11799067, 15525513, 15782160]; JUN (BIND) [PMID 15546613]; MAPT (IntAct) [PMID 35063084]; MECP2 (BIND) [PMID 14633992]; NCOR1 (BIND) [PMID 15729358]; NCOR2 (BIND) [PMID 15729358]; PIAS2 (BIND) [PMID 15580267]; POLR2A (BIND) [PMID 15899964]; PPP2R1A (BioGRID) [PMID 33961781]; PPP2R2B (BioGRID) [PMID 33961781]; RBL2 (BIND) [PMID 15525513]; TAF1 (BIND) [PMID 15899964]; TOP3B (BioGRID) [PMID 35748872].